negative regulation of multicellular organismal process
Xenopus laevis, Gene Ontology annotations

Any process that stops, prevents, or reduces the frequency, rate or extent of an organismal process, the processes pertinent to the function of an organism above the cellular level; includes the integrated processes of tissues and organs.

Identifier: GO:0051241
Synonyms: down regulation of multicellular organismal process; down-regulation of multicellular organismal process; downregulation of multicellular organismal process
Parent terms: is a negative regulation of biological process; is a regulation of multicellular organismal process
Regulates: negatively regulates multicellular organismal process
Child terms with annotated genes: negative regulation of cytokine production (16); negative regulation of epithelial to mesenchymal transition (4); negative regulation of ossification (2); negative regulation of nervous system process (1); negative regulation of tissue remodeling (1); negative regulation of keratinocyte differentiation (3); negative regulation of muscle organ development (3); negative regulation of coagulation (9); negative regulation of cell activation (7); negative regulation of nervous system development (16); negative regulation of cartilage development (1); negative regulation of vasculature development (9); negative regulation of stem cell population maintenance (1); negative regulation of bone development (1); negative regulation of hemopoiesis (8); negative regulation of cardiocyte differentiation (1)
Aspect: biological process
Evidence codes: IEA electronic annotation

Genes annotated directly: acts upstream of or within, IEA (17):
- svep1.L (sushi, von Willebrand factor type A, EGF and pentraxin domain containing 1 L homeolog)
- dll1.L (delta-like 1 L homeolog)
- crb2.S (crumbs 2, cell polarity complex component S homeolog)
- arg2.S (arginase 2 S homeolog)
- otud5.S (OTU deubiquitinase 5 S homeolog)
- zfpm1.S (zinc finger protein, FOG family member 1 S homeolog)
- ovol2.S (ovo like zinc finger 2 S homeolog)
- pten.L (phosphatase and tensin homolog L homeolog)
- ovol2.L (ovo like zinc finger 2 L homeolog)
- zfpm1.L (zinc finger protein, FOG family member 1 L homeolog)
- cartpt.L (CART prepropeptide L homeolog)
- arg2.L (arginase 2 L homeolog)
- otud5.L (OTU deubiquitinase 5 L homeolog)
- cidea.S (cell death inducing DFFA like effector a S homeolog)
- dll1.S (delta-like 1 S homeolog)
- pten.S (phosphatase and tensin homolog S homeolog)
- notch2.L (notch 2 L homeolog)

Further genes annotated to more specific terms (76):
cptp.L, pag1.S, adgrb2.L, axl.L, tmx1.S, qki.L, foxd3.L, sdhaf2.S, loxl2.L, cpb2.L, foxg1.L, ctps1.S, thbs2.S, gpatch3.L, tmem53.L, elapor2.L, rnf10.S, gltpd2.S, cblb.S, ctnnb1.L, zic2.S, bglap.S, n4bp1.L, tmx1.L, fbxw7.S,
ppp1r11.L, thbs1.S, cnmd.S, thbs2.L, cblb.L, fgf13.L, hes1.S, mturn.S, vsig4.L, foxd3.S, cbfa2t2.L, gsk3b.L, ventx1.L, wnt8a.L, gltpd2.L, fxr1.S, shoc2.S, fxr1.L, anxa5.L, serpine2.L, qki.S, prtg.L, extl3.S, sars1.L, anxa5.S,
pag1.L, axl.S, hes2.L, fbn1.S, cnmd.L, prtg.S, tmem53.S, lgr4.S, hes1.L, pak3.L, fbxw7.L, cpb2.S, tmem98.L, gpr137b.L, serpine2.S, anxa9.L, zic2.L, extl3.L, hes4.L, fbn1.L, serpinf1.L, spsb3.L, ctps1.L, tmem178a.S, sdhaf2.L,
sars1.S
